# chemical compound excretion: decreased rate (rhodamine 6G)

Organism: Nakaseomyces glabratus CBS 138
Source: Candida Genome Database phenotype annotations

Genes whose perturbation gives this phenotype (1):
- TPS2 (trehalose-phosphatase TPS2): null, haploid, classical genetics, slower efflux of rhodamine 6G than wild type PMID:39853120

Parent terms: is a chemical compound excretion: decreased rate
